retinoic acid-responsive element binding
Sus scrofa, Gene Ontology annotations

Binding to a retinoic acid-responsive element, a variable direct repeat of the sequence PuGGTCA spaced by five nucleotides (DR5) found in the promoters of retinoic acid-responsive genes, to which retinoic acid receptors bind.

Identifier: GO:0044323
Synonyms: RARE binding
Parent terms: is a RNA polymerase II cis-regulatory region sequence-specific DNA binding
Aspect: molecular function
Evidence codes: IBA biological aspect of ancestor; IEA electronic annotation

Genes annotated directly (5):
- RARA (retinoic acid receptor alpha): enables, IEA
- RXRA (retinoid X receptor alpha): enables, IBA; IEA
- RXRB (retinoid X receptor beta): enables, IBA
- RXRG (retinoid X receptor gamma): enables, IBA
- ZNF536 (zinc finger protein 536): enables, IEA
